GOBP_WOUND_HEALING_INVOLVED_IN_INFLAMMATORY_RESPONSE
Homo sapiens, MSigDB 2026.2.Hs, GO biological process

wound healing involved in inflammatory response

Exact source: GO:0002246

Members (7):
PPARG F2R HIF1A MIR17 TGFB1 TLR4 HMOX1
